Organism: Canis lupus familiaris
Source: Gene Ontology annotations
Aspect: molecular function
Evidence codes: IEA electronic annotation

Genes annotated directly (1):
- CAV1 (caveolin 1): enables, IEA

GO term: inward rectifier potassium channel inhibitor activity
Binds to and stops, prevents, or reduces the activity of an inwardly rectifying potassium channel.
Identifier: GO:0070320
Parent terms: is a potassium channel inhibitor activity
